Organism: Homo sapiens
Source: Human Phenotype Ontology gene annotations

Genes with this phenotype in their diseases (9):
- CDC40 (cell division cycle 40): pontocerebellar hypoplasia, type 15 (OMIM:619302, 2/9)
- CXCR2 (C-X-C motif chemokine receptor 2): WHIM syndrome 2 (OMIM:619407, 6/6)
- DNAJC21 (DnaJ heat shock protein family (Hsp40) member C21): Shwachman-Diamond syndrome (ORPHA:811, frequent)
- EFL1 (elongation factor like GTPase 1): Shwachman-Diamond syndrome (ORPHA:811, frequent)
- FIBP (FGF1 intracellular binding protein): Tall stature-intellectual disability-renal anomalies syndrome (ORPHA:500095, frequent)
- LRBA (LPS responsive beige-like anchor protein): combined immunodeficiency due to LRBA deficiency (OMIM:614700, 1/1)
- PPIL1 (peptidylprolyl isomerase like 1): pontocerebellar hypoplasia, type 14 (OMIM:619301, 2/9)
- SBDS (SBDS ribosome maturation factor): Shwachman-Diamond syndrome (ORPHA:811, frequent)
- SLC37A4 (solute carrier family 37 member 4): Glycogen storage disease due to glucose-6-phosphatase deficiency type Ib (ORPHA:79259, frequent)

Phenotype: Persistently decreased total neutrophil count
Abnormal decrease of the absolute number of neutrophils in the blood, per microlitre, compared to a reference range for a given sex and age-group, which persists for 3 or more months.
Identifier: HP:0410252
Synonyms: Chronic neutropenia
Parent terms: is a Decreased total neutrophil count
